syndromic X-linked intellectual disability Claes-Jensen type
Caenorhabditis elegans, Alliance of Genome Resources disease annotations

A syndromic X-linked intellectual disability characterized by severe intellectual deficit associated with variable clinical manifestations including spasticity, cryptorchidism, maxillary hypoplasia, alopecia areata, epilepsy, short stature, impaired speech and behavioral problems that has material basis in mutation in the KDM5C gene on chromosome Xp11.

Identifier: DOID:0060809
Synonyms: KDM5C-related condition; KDM5C-related disorder; MRXS16; MRXSCJ; MRXSJ; syndromic X-linked intellectual developmental disorder 16
Parent terms: is a syndromic X-linked intellectual disability; is a X-linked recessive disease
Evidence codes: IEA electronic annotation

Associated genes (1):
- rbr-2 (Lysine-specific demethylase rbr-2): implicated via orthology, IEA based on KDM5C (Hsa), Kdm5 (Dme), Kdm5c (Mmu)
